oogenesis (GO:0048477)
Danio rerio, FishEnrichr library GO Biological Process GeneRIF Predicted zscore

Set type: genes predicted for the term from their co-expression with genes already linked to it

Genes (104):
cetn4, ippk, fn1a, cdkl1, tnpo2a, igf2bp1, tcf3a, foxj1a, ahi1, cep72, aldh1a2, itga5, kif11, sptan1, ahctf1, drc4, ephb4b, heg1, sass6, heatr1, lamb1a, stk36, krt8, racgap1, ctsba,
dmrt1, mid1ip1l, aspm, top2a, vclb, micall2b, slc25a25a, dnmt1, ruvbl2, ehd1b, ctnna1, lama1, pard6gb, mkks, ift54, inppl1a, cfap53, hells, ca15b, alcamb, daw1, cdh2, slc2a10, kif17, nucleolin,
rab8a, jmjd6, elavl2, gli2b, brca2, irag2, wee1, myo18ab, dnaaf4, adar, flna, mylipa, hmcn2, kdm6ba, fbn3, fgfr1a, cep290, plxnb2a.1, chd8, cemip2, rock2a, ddx4, myh9a, dysf, itpr3,
ajuba, vangl2, aurka, frem1b, caprin2, plk1, piwil2, csnk1da, myh10, scrib, cad, esco2, notch1b, mmp15b, usp9, sec24d, amotl2a, sycp1, dusp6, nusap1, rab11a, anln, prpf8, akt2, hspg2,
hmmr, gspt1l, micall2a, urb2
